GO term: endonucleolytic cleavage to generate mature 5'-end of SSU-rRNA from (SSU-rRNA, 5.8S rRNA, LSU-rRNA)
Species: Canis lupus familiaris
Database: Gene Ontology annotations
Description: Endonucleolytic cleavage between the 5'-External Transcribed Spacer (5'-ETS) and the 5' end of the SSU-rRNA of a tricistronic rRNA transcript that contains the Small Subunit (SSU) rRNA, the 5.8S rRNA, and the Large Subunit (LSU) rRNA in that order from 5' to 3' along the primary transcript, to produce the mature end of the SSU-rRNA.
Identifier: GO:0000472
Parent terms: is a endonucleolytic cleavage of tricistronic rRNA transcript (SSU-rRNA, 5.8S rRNA, LSU-rRNA); is a rRNA 5'-end processing; part of maturation of SSU-rRNA from tricistronic rRNA transcript (SSU-rRNA, 5.8S rRNA, LSU-rRNA)
Aspect: biological process
Evidence codes: IBA biological aspect of ancestor; IEA electronic annotation

Genes annotated directly (3):
- ABT1 (activator of basal transcription 1): involved in, IBA; IEA
- NOP9 (NOP9 nucleolar protein): involved in, IBA; IEA
- TBL3 (transducin beta like 3): involved in, IEA

Genes annotated directly: involved in, IBA (5):
- LOC119867648 (rRNA-processing protein FCF1 homolog)
- FCF1 (FCF1 rRNA-processing protein)
- A0A8I3Q8V1
- A0A8I3S4W9
- NOC4L (nucleolar complex associated 4 homolog)
